GO term: DNA protection
Species: Drosophila melanogaster
Database: Gene Ontology annotations
Description: Any process in which DNA is protected from damage by, for example, oxidative stress.
Identifier: GO:0042262
Parent terms: is a DNA metabolic process; is a cellular response to stress
Aspect: biological process
Evidence codes: IMP mutant phenotype

Genes annotated directly (1):
- stwl (stonewall): involved in, IMP PMID:19056684
